Organism: Homo sapiens
Source: ChEA3 tissue library, muscle
Content: genes co-expressed with the factor in samples of this tissue

Co-expressed genes (300):
URI1, ZNF658, IBTK, ZBTB6, POLR2M, STYX, OXR1, ZNF502, SLC25A46, ZNF25, NEDD1, GIN1, SNX13, ZNF879, KRR1, THAP12, APPL1, ZNF252P, ALKBH8, PRKG1, PDIK1L, ZDHHC2, CUL5, ASNSD1, ZNF658B,
PTER, ZFP62, PTP4A2, SPAST, KLHL8, NAA30, TRAPPC11, CAPZA2, FBXO45, RNF139, PLEKHF2, ZNF181, FBXL5, PYROXD1, CUL2, CATSPERE, BMI1, TCAIM, AGGF1, OMA1, FASTKD2, RMP64, ZNF41, RNF170, AL356053.1,
PCMTD1, TRAPPC8, ZFYVE9, NR1D2, C14orf39, FBXO28, CACNA2D1, MORC3, TRMT13, PDP1, LMBRD2, CCDC7, HCFC2, CEP20, DDX59, ZNF639, DPP8, RBL1, USO1, ATG5, AKAP19, PTPN4, CCDC43, ZCCHC4, PPM1A,
NAA50, CNOT7, BIVM, ZNF491, ZNF420, CLDN12, RAB10, TOGARAM1, ZNF443, ZNF569, DCUN1D1, NUDT12, ZFAND4, PPP2R5E, KRIT1, NAPEPLD, PPP6C, CEP70, SCRN3, IDE, HBS1L, CPSF2, MIA2, APLF, ZNF17,
ISCA1, ANGPTL1, ZBTB44, RCHY1, EXOC6, ZNF564, FBXO3, VEZF1, ZNF45, C2orf69, FBXL3, ATF1, RNF13, MICU3, RB1CC1, EBAG9, ZNF790, FAABTP, BLOC1S5, FBXL4, LYRM7, ZNF770, THAP9, ZXDA, PEX13,
GUF1, CCNG1, PYGO1, ZFP3, CARNMT1, TXNL1, CADM2, RPS6KA3, MRO, USP25, CCDC91, SOS2, LARP1B, ZBTB14, SIX4, SWT1, DENND1B, MRPS27, PIGN, KLHL27, CNST, AGTPBP1, QRSL1, TOMM70, C3orf49,
ZBTB11, ZNF510, ZNF112, IGIP, RAB33B, PPP1R3A, KLHDC10, CDKAL1, CHM, FAM185A, TTC21B, KIAA0408, OGFOD1, CCSER2, RABL3, ZFP91, PKIA, NR3C1, ANKAR, DOK5, XK, ZYG11B, TRMT1L, ABRAXAS2, ENDOD1,
ZSCAN26, GCFC2, GPBP1, BOLL, ZC3H12C, AFTPH, CNEP1R1, PRRG1, AKAP7, AGL, MMAA, DBT, NADK2, PTPN20, RNF6, RNF141, P2RY1, TMLHE, CAB39, SYNJ2BP, MID2, USP38, FANCM, ZFP1, QNG1,
RWDD4, CUL3, GRPEL2, NKAIN2, IKZF2, ZNF615, PURA, ETFBKMT, ATMIN, TDRD3, EIF2A, TSLIG2, FOXN2, NT5C3A, NKAPD1, RPS6KB1, MRPL19, DNAJA2, RMDN1, RP11-835E18.4, LYRM2, GTF2A1, MRPS30, SEPSECS, FSBP,
FYTTD1, RABEP1, KBTBD7, PPP2R3A, FBXW7, SIM1, ZFX, MCU, FPGT, MTM1, RHOT1, ENPP4, ENAM, ZNF594, SLC30A9, NXPE3, USP15, MBNL2, NAA35, FGGY, ASB4, BNIP2, CRBN, GTF2E1, SOCS6,
KAT2B, MAP10, KCTD18, FAM114A2, MIGA1, TMEM170B, EML1, VAPA, IGBP1, ZNF148, DYM, COPS2, PEX11A, UBE3A, TRAPPC6B, CFL2, MYNN, TPP2, RP11-320L11.2, ZNF568, HELQ, SENP6, MYL1, TAPT1, CDC37L1,
FEM1C, KPNA3, DNAJC16, ZNF518B, LRRC39, UFSP2, MIMS1, MTRF1, HFM1, ST7L, ZNF680, ABHD10, KLHDC1, AQP4, ZNF573, GTPBP10, NEK10, ATP23, MLH3, MTREX, TMEM38B, SP4, BTBD1, PRRX1, RP11-345K20.2

Transcription factor: ZNF501 (zinc finger protein 501)
